Cell type: CD8 T cell effector memory CD45RA, bone marrow
Species: Homo sapiens
Database: Human Reference Atlas ASCT+B tables
Located in: Bone marrow
Organ: bone marrow

Gene markers (9):
CD3D, KLRD1, PRF1, NKG7, TRAC, CCL5, IFIT3, GNLY, HOPX

Protein markers (8):
- CCR7+/-
- CD62L+/-
- CD45RA+/-
- CD27+/-
- CD38+
- CD8+
- CD3+
- CD4-
